ZFP92 (ZFP92 zinc finger protein)
Homo sapiens, ChEA3 tissue library, circulatory

Content: genes co-expressed with the factor in samples of this tissue

Co-expressed genes (300):
SIN3B, LMTK1, KRTAP5-2, GOLGA8H, GOLGA8K, LRSAM1, BCAN, SLC4A11, HOXB6, DUSP8, SLC9A5, FSD1, SH2D3C, NECTIN2, GMIP, HGFAC, PLCH2, ADGRG1, EPHA2, HGS, TMEM102, CEL, HBQ1, ABCG4, DBNDD1,
HPCAL1, SEMA3F, CACNA2D4, CDK2AP2P2, SEMA6B, COL27A1, BORCS6, TBKBP1, ITGA5, FRS3, PEAR1, PHOSPHO1, SPAAR, IL4I1, CERS1, TRIM46, CBARP, ZNF205, RPAP1, GDF15, HOXB4, CCDC154, SCAMP5, C11orf91, ICAM2,
PWWP2B, TTLL11, LRRC3, NYAP1, SDCBP2, PLAAT1, TOP3B, ZBTB42, RGS11, CCDC188, ZGLP1, PIAS4, OXCT2P1, GRN, ENG, CLMB, TSPEAR, MCAM, TMC6, ATG2A, SNAPC4, HOXB8, SULF2, PXN, FAM3D,
TBC1D10B, TEPSIN, TXNRD2, PRR29, SLC37A1, SCNN1D, RAPGEFL1, RFLNA, ORAI1, ZNF512B, BCAR1, PDIA2, ZNF710, HOXA1, CD79B, AOC2, TINAGL1, FAM131C, ELL3, CTD-2135J3.4, GAK, KIF28P, TDRD10, ACHE, TCAF2P1,
NEURL4, FCHO1, MOB2, PLEKHG4, NKIRAS2, PHETA1, RASIP1, PHC1P1, AC005077.14, CARD10, ARHGDIG, RP11-178C3.8, MGAT5B, AC004837.3, LYL1, CLDN15, SMTN, VPS37D, ZNF653, CARD11, CHKB-CPT1B, OSBPL7, TMCC2, LRRC71, IMPDH1P10,
SMURF2P1, PLPPR3, SPACDR, TUSC2, GIT1, SCARF1, PPP1R37, EGFL7, NPLOC4, COL4A6, PLA2G4C, AP5Z1, PITPNM2, DUX4L50, MMP25, TSC22D4, CMTM1, PGAP6, RHPN1, RP11-565P22.6, ESS2, GPAA1P1, CACTIN, F8A2, ANO7L1,
PISD, PPAN-P2RY11, TBC1D3D, HID1, PLEKHM1, MON1A, PKN1, TG, RP11-302M6.4, QRICH2, PTGER4P2, ZNF71, TUT1, FAM53A, SLC45A3, ATP6V0A4, ALOX12, IFI27, KIF1C, HSD17B1P1, TBC1D3, RP11-599B13.6, EPOR, ZBED4, SEMA4G,
PYY2, HPS1, MCRIP2P1, FAM171A1, SPNS1, RSAD1, GRIK4, SLC16A13, GPR37, ETNK2, GALNT6, TMEM140, FAM171A2, TRBJ2-7, EFNA4, INPP5E, LRRC66, DIPK2B, TMEM217, XKR8, ZNF79, MGLL, RPTOR, TMEM74B, AC129492.1,
GAPDHP45, FAM131A, OSGIN1, ULK3, SLC43A2, COL17A1, PVR, CTXN1, PCSK4, RP11-100G15.7, TJP2, SLC8B1, SCRIB, CAPN15, RP11-290H9.2, PLXNA2, UBTD1, RAB5C, KRTAP5-1, RHBDF2, DENND4B, HS1BP3, TOR2A, DUSP8P5, RGS19,
PGS1, EXD3, STAB1, C1orf35, HOXB3, ROBO4, ITGB3, ZNF319, FBXW9, GNRHR2P1, ARL8A, ZNF524, SPTBN5, CAPN10, ZDHHC8, ADAM15, LTB4R2, ATP6AP1, SPINDOC, CHAD, B3GNT8, LRCH4, CRYBB2, NADK, GALE,
PLEKHG5, C19orf81, HDDC3, ESAM, SERPINE1, INPP5J, FOXA1, ZNF775, C17orf100, SNCG, SH3RF3, DNASE1L1, FAM90A1, METTL25B, MIER2, SYT3, SRC, EPHB2, GBX2, APBA3, NPFFR2, URAHP, RP11-632K20.6, LOXL2, INPP5K,
ELAC2, LCN6, LMBR1L, LRRC20, SLC9A1, PNMA6A, DNAAF19, RP11-262H14.5, OR10AC1, ZNF438, SH3TC1, HOXB5, EPOP, RP11-330H6.5, TSSK5P, TNFRSF6B, TRPV4, CFAP46, AC018755.16, STX1A, APBB1, SLC26A11, SAMD10, PLCB2, RP11-34P13.16
